# generation of neurons (GO:0048699)

Organism: Caenorhabditis elegans
Source: WormEnrichr library Coexpression Predicted GO Biological Process 2018
Set type: genes predicted for the term from their co-expression with genes already linked to it

Genes (200):
zag-1, bug-1, sma-1, F14B4.1, che-2, dpy-27, dpy-22, afd-1, ptrn-1, nhr-25, gldi-4, lrch-1, hst-3.2, abl-1, unc-3, marc-4, dys-1, ceh-32, let-413, aex-3, kal-1, dpy-17, dgn-1, unc-115, unc-86,
gei-4, syg-2, toca-1, ccep-290, cwn-2, tbx-2, crb-1, hbl-1, pros-1, gap-2, src-1, tsp-21, zfh-2, ast-1, rrc-1, dlg-1, elt-6, let-19, alg-1, cls-3, hmg-1.2, mig-15, epc-1, ajm-1, ceh-27,
lrk-1, pkn-1, unc-44, daf-19, sup-37, atf-2, hid-1, sax-3, unc-112, Y67D8C.9, snx-27, jac-1, tlp-1, sup-12, chd-3, slo-1, ten-1, rgl-1, cst-1, mig-10, lin-17, daf-3, apa-2, unc-73, unc-6,
egl-27, eya-1, mab-20, zoo-1, egl-30, mec-8, lin-66, ina-1, cnt-2, sup-26, dma-1, tol-1, unc-5, nab-1, aat-3, hlb-1, syd-2, twf-2, unc-130, dsh-1, madd-2, sor-1, dct-1, lam-2, lgl-1,
lad-2, fmi-1, W03F9.4, spat-3, ttx-1, dep-1, cht-1, cbp-1, vab-23, C17H11.6, cdc-25.2, hmp-1, syd-1, set-16, ced-11, syg-1, efn-4, R09E10.5, let-526, ceh-48, F47G4.4, vav-1, ceh-6, cpd-2, ftt-2,
nsy-4, frm-2, asd-2, ceh-20, lit-1, cdh-3, pbrm-1, kpc-1, vab-3, alg-2, apl-1, sox-2, col-121, myrf-2, cwn-1, elks-1, cfz-2, pdi-2, pmk-3, clec-78, lam-1, cdh-4, col-76, R03E9.2, klc-2,
ldb-1, ergi-1, apb-1, spc-1, mps-2, unc-70, magi-1, pha-4, grdn-1, rho-1, egl-46, atg-2, epg-7, mig-2, shn-1, sfrp-1, rpm-1, lin-59, cam-1, mls-2, ceh-30, smp-1, plx-2, sma-9, rabr-1,
snf-1, hmr-1, atgp-1, unc-33, B0198.3, nsy-1, ceh-34, hlh-14, dpy-23, ddr-1, ptp-3, coh-1, jmjd-3.1, unc-84, aqp-2, ham-2, mig-13, sdn-1, unc-83, efn-2, rhgf-2, zfp-1, tln-1, ebax-1, unc-129
